Non-small cell lung cancer recurrent
Homo sapiens, Enrichr library DisGeNET

Set type: genes associated with a disease
Resource: https://www.disgenet.org

Genes (11):
CEACAM5, EGFR, ENO2, ERBB2, KRAS, KRT19, MIR3127, ROS1, RPN2, TNC, TP53
